Disease: Caroli syndrome
Species: Rattus norvegicus
Database: Rat Genome Database disease ontology annotations
Description: A syndrome that is characterized by the presence of associated congenital hepatic fibrosis and that is associated with autosomal recessive polycystic kidney disease.
Identifier: DOID:0081394
Synonyms: Caroli's syndrome
Parent terms: is a autosomal recessive disease; is a syndrome; is a hepatic vascular disease; is a bile duct disease; is a vein disease
Evidence codes: ISS sequence or structural similarity

Genes annotated directly (1):
- Pkhd1 (PKHD1 ciliary IPT domain containing fibrocystin/polyductin): ISS from MouseDO
